no expulsion defecation
Caenorhabditis elegans, WormBase phenotype annotations

Animals lack the stereotyped muscle contractions that result in the opening of anus.

Identifier: WBPhenotype:0001201
Parent terms: is a defecation missing motor steps

Genes whose perturbation gives this phenotype (1):
- vav-1 (Protein vav;Protein vav-1): (allele) WBPaper00026850
